# homologous recombination

Organism: Danio rerio
Source: Gene Ontology annotations
Aspect: biological process
Evidence codes: ISS sequence or structural similarity

A DNA recombination process that results in the exchange of an equal amount of genetic material between highly homologous DNA molecules.

Genes annotated directly (1):
- hdac10 (histone deacetylase 10): involved in, ISS

Further genes annotated to more specific terms (19):
cenpx firrm meiob mlh1 mnd1 msh5 mus81 prdm9 rad51d rad54b rad54l rmi1 rnf212 shoc1 slx4 sycp1 top2a top2b trip13

Identifier: GO:0035825
Synonyms: interchromosomal DNA recombination; interstrand DNA recombination
Parent terms: is a DNA recombination
Child terms with annotated genes: reciprocal homologous recombination (19)
